# PMC8502877-Table 4.XLSX-up COM Vs Control-Unnamed 20

Organism: Homo sapiens
Source: Enrichr library Rummagene signatures
Set type: gene sets mined from supplementary tables of open-access papers
Resource: https://rummagene.com/

Labelled up (12):
- ABCA9 (ATP binding cassette subfamily A member 9)
- ANKRD11 (ankyrin repeat domain 11)
- BRI3BP (BRI3 binding protein)
- DISC1 (DISC1 scaffold protein)
- DNMT3L (DNA methyltransferase 3 like)
- GSN (gelsolin)
- NPHP3 (nephrocystin 3)
- PXDC1 (PX domain containing 1)
- SBF2 (SET binding factor 2)
- SLC1A7 (solute carrier family 1 member 7)
- SLC5A4 (solute carrier family 5 member 4)
- SORCS3 (sortilin related VPS10 domain containing receptor 3)

Study: PMC8502877
